# EN

Organism: Homo sapiens
Source: Harmonizome dataset CCLE Cell Line Gene CNV Profiles
Set type: cell line
Association: gene-cell line associations by copy number variation of gene across cell lines
Measurement: copy number variation by microarray

High copy number (97):
- MIR153-1 (microRNA 153-1)
- DNAJB2 (DnaJ heat shock protein family (Hsp40) member B2)
- PTPRN (protein tyrosine phosphatase receptor type N)
- GLB1L (galactosidase beta 1 like)
- TUBA4A (tubulin alpha 4a)
- TUBA4B (tubulin alpha 4b)
- STK16 (serine/threonine kinase 16)
- ATG9A (autophagy related 9A)
- ANKZF1 (ankyrin repeat and zinc finger peptidyl tRNA hydrolase 1)
- LONP1 (lon peptidase 1, mitochondrial)
- RPL36 (ribosomal protein L36)
- HSD11B1L (hydroxysteroid 11-beta dehydrogenase 1 like)
- FUT5 (fucosyltransferase 5)
- MICOS13 (mitochondrial contact site and cristae organizing system subunit 13)
- FUT3 (fucosyltransferase 3 (Lewis blood group))
- DUS3L (dihydrouridine synthase 3 like)
- FUT6 (fucosyltransferase 6)
- PRR22 (proline rich 22)
- RANBP3 (RAN binding protein 3)
- CAPS (calcyphosine)
- VMAC (vimentin type intermediate filament associated coiled-coil protein)
- NDUFA11 (NADH:ubiquinone oxidoreductase subunit A11)
- NRTN (neurturin)
- CATSPERD (catsper channel auxiliary subunit delta)
- DNMBP-AS1 (DNMBP antisense RNA 1)
- DNMBP (dynamin binding protein)
- GOT1 (glutamic-oxaloacetic transaminase 1)
- GOLGA6L9 (golgin A6 family like 9)
- RPS17 (ribosomal protein S17)
- UBE2Q2P2 (UBE2Q2 pseudogene 2)
- RESP18 (regulated endocrine specific protein 18)
- MIR4749 (microRNA 4749)
- PNKP (polynucleotide kinase 3'-phosphatase)
- FUZ (fuzzy planar cell polarity protein)
- PTOV1-AS1 (PTOV1 antisense RNA 1)
- MED25 (mediator complex subunit 25)
- PTOV1 (PTOV1 extended AT-hook containing adaptor protein)
- FLT3LG (fms related receptor tyrosine kinase 3 ligand)
- GFY (golgi associated olfactory signaling regulator)
- ALDH16A1 (aldehyde dehydrogenase 16 family member A1)
- PIH1D1 (PIH1 domain containing 1)
- KASH5 (KASH domain containing 5)
- PTH2 (parathyroid hormone 2)
- SLC17A7 (solute carrier family 17 member 7)
- RPS11 (ribosomal protein S11)
- SNORD35A (small nucleolar RNA, C/D box 35A)
- SNORD32A (small nucleolar RNA, C/D box 32A)
- SNORD35B (small nucleolar RNA, C/D box 35B)
- SNORD34 (small nucleolar RNA, C/D box 34)
- SNORD33 (small nucleolar RNA, C/D box 33)
- RPL13A (ribosomal protein L13a)
- MIR150 (microRNA 150)
- RRAS (RAS related)
- PRRG2 (proline rich and Gla domain 2)
- PRR12 (proline rich 12)
- AP2A1 (adaptor related protein complex 2 subunit alpha 1)
- ABCB6 (ATP binding cassette subfamily B member 6 (LAN blood group))
- ADM5 (adrenomedullin 5 (putative))
- MIR5088 (microRNA 5088)
- IRF3 (interferon regulatory factor 3)
- SCAF1 (SR-related CTD associated factor 1)
- NOSIP (nitric oxide synthase interacting protein)
- CPT1C (carnitine palmitoyltransferase 1C)
- TSKS (testis specific serine kinase substrate)
- TBC1D17 (TBC1 domain family member 17)
- MIR4750 (microRNA 4750)
- AKT1S1 (AKT1 substrate 1)
- NHEJ1 (non-homologous end joining factor 1)
- SLC23A3 (solute carrier family 23 member 3)
- ZFAND2B (zinc finger AN1-type containing 2B)
- RETREG2 (reticulophagy regulator family member 2)
- CNPPD1 (cyclin Pas1/PHO80 domain containing 1)
- PRMT1 (protein arginine methyltransferase 1)
- BCL2L12 (BCL2 like 12)
- FCGRT (Fc gamma receptor and transporter)
- IL4I1 (interleukin 4 induced 1)
- RCN3 (reticulocalbin 3)
- BBS10 (Bardet-Biedl syndrome 10)
- OSBPL8 (oxysterol binding protein like 8)
- PSMD7 (proteasome 26S subunit, non-ATPase 7)
- HBS1L (HBS1 like translational GTPase)
- SRGAP2B (SLIT-ROBO Rho GTPase activating protein 2B)
- SLC6A10P (solute carrier family 6 member 10, pseudogene)
- RNU6-16P (RNA, U6 small nuclear 16, pseudogene)
- LTF (lactotransferrin)
- CCRL2 (C-C motif chemokine receptor like 2)
- TBC1D3C (TBC1 domain family member 3C)
- LUZP2 (leucine zipper protein 2)
- BDNF (brain derived neurotrophic factor)
- MUC15 (mucin 15, cell surface associated)
- LIN7C (lin-7 cell polarity scaffold C)
- BDNF-AS (BDNF antisense RNA)
- OR2T34 (olfactory receptor family 2 subfamily T member 34)
- CCDC34 (coiled-coil domain containing 34)
- LGR4 (leucine rich repeat containing G protein-coupled receptor 4)
- SMG1P7 (SMG1 pseudogene 7)
- SLC5A12 (solute carrier family 5 member 12)

Low copy number (451):
YEATS2 BBS9 L1TD1 GPCPD1 PVALB DEFB127 IDH3B TPH2 ATF1 PIK3CA FREM2 MIR338 MIR3065 MIR657 MIR1250 ALDH1A2 RASIP1 MAMSTR FUT1 IZUMO1 FGF21 FAM185A MIR4324 SLC6A16 NTN5
CA11 DBP RPL18 SPHK2 LMTK3 GUSBP10 HSD17B14 BCAT2 PDE4B LOC100130849 SACK1E SPACA4 ZNF716 PLEKHA4 PPP1R15A CGB7 LHB CGB1 CGB5 RUVBL2 SNAR-G1 CGB8 NTF4 C19orf73 CGB2
LIN7B KCNA7 SNRNP70 CGB3 SNAR-G2 TULP2 SMURF1 FKBP9P1 CFAP144P1 POU6F2-AS1 CDC14C CEP85L SULT2B1 ZNF479 ROR1 SNORA15 PSPH CCT6A FTL CHCHD2 NUPR2 PHKG1 SUMF2 GYS1 DHDH
MRPS17 ZNF713 ZNF20 PSMA2 C7orf25 MRPL32 LSM5 LOC100130673 LOC100506895 BLVRA MIR3943 MRPS24 RP9P RP9 RASA4CP SPDYE1 LINC00957 AEBP1 POLD2 GCK OGDH PGAM2 POLR2J4 DBNL MIR4649
UBE2D4 POLM YKT6 MYL7 DDX56 TMED4 PPIA H2AZ2 MIR4657 CAMK2B NUDCD3 NT5C3A MIR550B2 MIR550A2 ZNRF2P1 LINC00997 KBTBD2 RALA LOC646999 YAE1 INHBA DKFZp434L192 LINC00265 URGCP URGCP-MRPS24
VPS41 LOC650226 FKBP9 RPS2P32 MALSU1 CBX3 HNRNPA2B1 NFE2L3 GPNMB NUP42 IL6 TOMM7 SNORD93 LOC100506178 HUS1 SUN3 UPP1 C7orf57 PKD1L1-AS1 SEPTIN14 LINC02902 LINC00525 TRRAP NUCB1 ZNF625
ZNF44 ZNF788P ZNF136 ZNF625-ZNF20 SNORA9 PURB SNHG15 MYO1G NACAD NPC1L1 SNORA5A SNORA5C SNORA5B RAMP3 ZMIZ2 RNY5 ADCY1 SEPTIN7P2 IGFBP3 IGFBP1 LINC01446 SNX10 DPY19L1P1 MPLKIP MIR550B1
DKFZP586I1420 ZNRF2 MIR550A1 LOC401320 GGCT CRHR2 GARS1 AQP1 INMT AOAH-IT1 STARD3NL EPDR1 MIR1200 SFRP4 GPR141 HOXA1 SKAP2 HOXA-AS3 HOXA5 MIR196B HOXA10-HOXA9 HOXA7 HOXA10 HOXA10-AS HOTAIRM1
HOXA3 HOXA4 HOXA9 HOXA2 HOXA6 LINC02860 TRIL PRR15 POM121L12 TRPM4 HPVC1 LOC401324 FAM167B COA1 HRC MIR148A DCDC2B IQCC MTMR9LP EIF3I CCDC28B TMEM234 INHBA-AS1 KIAA0087 CCDC126
CLK2P1 FAM221A EEPD1 HYCC1 TMEM39B PTP4A2 KHDRBS1 NIPSNAP2 FKBP14 MTURN MIR550A3 SPOCD1 BAX PPFIA3 VOPP1 TNS3 AVL9 FASTKD4 CCM2 HERPUD2 IGF2BP3 NOD1 MINDY4 INMT-MINDY4 TMEM196
MATCAP2 AOAH NME8 POLR1F MIR3146 LOC100506497 EGFR-AS1 SEC61G NPVF FERD3L TWIST1 CYCS TBX20 LCK NEUROD6 DPY19L1 GSDME TXLNA TRA2A STK31 PALS2 KPNA6 PLEKHA8 WIPF3 DPY19L2P3
ZNRF2P2 RPL23P8 ITPRID1 PPP1R17 SP4 OCM BAIAP2 GHRHR DDC-AS1 PRPS1L1 ANLN LOC441204 NPY KLHL7-DT KLHL7 SP8 RNF216-IT1 SCRN1 AVEN OSBPL3 MAVS VSTM2A VSTM2A-OT1 ZDHHC4 ZNF853
INTS15 JAZF1-AS1 DPY19L2P1 FIGNL1 EVX1 HOXA13 HOXA11 HOXA11-AS HOTTIP VWC2 COXFA4 ACTB FSCN1 FBXL18 MIR589 ADCYAP1R1 HLA-A GRID2IP FAM220A RAC1 KDELR2 PMS2CL TAX1BP1 AIMP2 USP42
PKD1L1 PER3P1 RNF216 CPVL TMEM106B LANCL2 C1GALT1 MACC1-AS1 MACC1 WIPI2 EIF2AK1 RNF216P1 RBAKDN RBAK RBAK-RBAKDN BMPER EGFR AGR2 AGR3 ANKMY2 SOSTDC1 ZNF12 RPA3 CDK13 AHR
MIR3147 PMS2 SLC29A4 DAGLB ITGB8 VWDE HIBADH ARL4A SPMIP7 SEPTIN7 MEOX2 ZPBP MIR4648 BRAT1 LFNG AMZ1 CYTH3 LOC100131257 DDC SCIN RADIL PAPOLB AP5Z1 MIR4656 MIOS
LRRC72 CHST12 TTYH3 TNRC18 GLCCI1 FUT2BP RAPGEF5 MMD2 SNX13 GNA12 SPMIP4 COBL FOXK1 ELFN1 TSPAN13 MRM2 NUDT1 HECW1 ICA1 TFAMP1 PSMG3 PSMG3-AS1 INTS1 TMEM184A MAFK
UNCX GRB10 CRPPA-AS1 MIR4655 PHF14 SNX8 IKZF1 BZW2 ZNF890P MICALL2 ZFAND2A JAZF1 CYP2W1 NPSR1 MIR339 FUT2 IQCE ZNF815P STEAP1B ETV1 ERBB2 STK17A PSD2 COX19 COL28A1
DNAH11 CARD11 FLJ44511 PDGFA LOC442497 FOXL3-OT1 GPR146 CREB5 AMPH PRKAR1B DNAAF5 OR5AU1 GET4 SUN1 ADAP1 FAM20C HDAC9 UMAD1 SUGCT GPER1 EIF3B NXPH1 MTARC2 ABCB5 DGKB
CRPPA
